neuronal-glial interaction involved in cerebral cortex radial glia guided migration
Homo sapiens, Gene Ontology annotations

The changes in adhesion between neuronal cells and glial cells as a component of the process of cerebral cortex glial-mediated radial cell migration.

Identifier: GO:0021812
Synonyms: neuronal-glial interaction involved in cerebral cortex glial-mediated radial migration
Parent terms: is a cell-cell adhesion; part of cerebral cortex radial glia-guided migration
Aspect: biological process
Evidence codes: IMP mutant phenotype

Genes annotated directly (1):
- LAMB1 (laminin subunit beta 1): involved in, IMP PMID:23472759
